# oxidised low-density lipoprotein particle clearance (GO:0150024)

Organism: Mus musculus
Source: miEAA, GO Annotations indirect mature

microRNAs (2):
mmu-miR-29a-3p, mmu-miR-201-5p
